# Birk-Barel syndrome

Organism: Mus musculus
Source: Alliance of Genome Resources disease annotations
Evidence codes: IEA electronic annotation

A syndrome that is characterized by intellectual disability, hypotonia, hyperactivity and facies, has material basis in heterozygous mutation in the KCNK9 gene on chromosome 8q24.

Associated genes (1):
- Kcnk9 (potassium channel, subfamily K, member 9): implicated via orthology, IEA based on KCNK9 (Hsa)

Identifier: DOID:0050675
Synonyms: BIBARS; Birk-Barel intellectual disability dysmorphism syndrome; Birk-Barel mental retardation dysmorphism syndrome; KCNK9-RELATED CONDITION; mental retardation with hypotonia and facial dysmorphism
Parent terms: is a autosomal dominant disease; is a intellectual disability; is a syndrome; is a Muscle Hypotonia; is a Craniofacial Abnormalities
